lysine N-methyltransferase activity
Sus scrofa, Gene Ontology annotations

Catalysis of the transfer of a methyl group from S-adenosyl-L-methionine to the epsilon-amino group of a lysine residue.

Identifier: GO:0016278
Parent terms: is a N-methyltransferase activity; is a S-adenosylmethionine-dependent methyltransferase activity
Child terms with annotated genes: protein-lysine N-methyltransferase activity (57)
Aspect: molecular function
Evidence codes: IEA electronic annotation

Genes annotated directly (1):
- CSKMT (citrate synthase lysine methyltransferase): enables, IEA

Further genes annotated to more specific terms (56):
ANTKMT, ASH1L, ATPSCKMT, CAMKMT, DOT1L, EEF1AKMT1, EEF1AKMT2, EEF1AKMT3, EEF1AKMT4, EEF2KMT, EHMT1, EHMT2, ETFBKMT, EZH1, EZH2, HEMK2, JARID2, KMT2A, KMT2B, KMT2C, KMT5A, KMT5B, KMT5C, LOC100514009, METTL13,
METTL21A, METTL21C, METTL22, NSD1, NSD2, NSD3, PRDM16, PRDM2, PRDM6, PRDM7, PRDM8, SETBP1, SETD1A, SETD1B, SETD2, SETD3, SETD4, SETD5, SETD6, SETD7, SETDB1, SETDB2, SMYD1, SMYD2, SMYD3,
SMYD5, SUV39H1, SUV39H2, TP53BP1, VCPKMT, ZNF605
